Golgi localization
Drosophila melanogaster, Gene Ontology annotations

Any process in which the Golgi is transported to, and/or maintained in, a specific location within the cell.

Identifier: GO:0051645
Synonyms: establishment and maintenance of Golgi localization; Golgi apparatus localization; Golgi body localization; Golgi localisation
Parent terms: is a organelle localization
Child terms with annotated genes: establishment of Golgi localization (3)
Aspect: biological process
Evidence codes: IBA biological aspect of ancestor

Genes annotated directly (1):
- deltaCOP (Coat Protein (coatomer) delta): involved in, IBA

Further genes annotated to more specific terms (3):
Lrrk lva Dhc64C
